SLC25A35
Homo sapiens, miEAA, NPInter mature

microRNAs (29):
- hsa-miR-1291
- hsa-miR-4319
- hsa-miR-497-3p
- hsa-miR-634
- hsa-miR-922
- hsa-miR-589-3p
- hsa-miR-195-3p
- hsa-miR-423-3p
- hsa-miR-3183
- hsa-miR-125b-1-3p
- hsa-miR-4257
- hsa-miR-3184-5p
- hsa-miR-2276-3p
- hsa-miR-424-3p
- hsa-miR-490-3p
- hsa-miR-769-3p
- hsa-miR-214-3p
- hsa-miR-18a-3p
- hsa-miR-6838-5p
- hsa-miR-3128
- hsa-miR-16-1-3p
- hsa-miR-335-3p
- hsa-miR-661
- hsa-miR-298
- hsa-miR-15b-3p
- hsa-miR-15a-3p
- hsa-miR-544b
- hsa-miR-761
- hsa-miR-125a-3p
